GAD Gene-Disease Associations
Organism: Homo sapiens
Source: Harmonizome
Gene-disease associations curated from genetic association studies

HBB (beta thalassemia; beta-thalassemia; myocardial ischemia; disease cluster belonging to disease group hematological (Genetic Association Database))
TPH1, HTR3A, CYP2D6, HTR2A, SLC6A4, HTR3B (nausea)
UGT1A1, UGT1A6, UGT1A7, UGT2B15, UGT2B7 (cancer; gilbert syndrome; disease cluster belonging to disease group cancer (Genetic Association Database))
CLN3, CLN5, CLN6, CLN8, PPT1, TPP1 (neuronal ceroid-lipofuscinoses)
ABCC2, UGT1A8, UGT1A9, UGT2B7 (mycophenolic acid)
CYP2C9, CYP2D6, CYP3A5, SULT1A1 (endoxifen)
F12, FCGR2A, HLA-DQA1, HLA-DQB1, HLA-DRB1, TAF1 (atherothrombosis)
CDKN1A, GSTM1, GSTP1, GSTT1, NAT2, TP53 (brain neoplasms)
HLA-A, HLA-B, HLA-DQA1, HLA-DQB1, HLA-DRA, TNF (iga, igd, igg, igm; disease cluster belonging to disease group immune (Genetic Association Database))
ACE, F5, FGB, ITGB3, MTHFR, SERPINE1 (hypertension; thrombosis; disease cluster belonging to disease group cardiovascular (Genetic Association Database))
RET, SDHB, SDHC, SDHD, VHL (head and neck neoplasms; paraganglioma; disease cluster belonging to disease group cancer (Genetic Association Database))
CFTR (azoospermia; chromosome deletion; infertility, male; oligospermia; sex chromosome aberrations; disease cluster belonging to disease group reproduction (Genetic Association Database))
DEPP1, CETP (dyslipidemias; vascular diseases; disease cluster belonging to disease group metabolic (Genetic Association Database))
CD14, TLR4 (dermatitis, atopic; eczema allergic; hypersensitivity, immediate; disease cluster belonging to disease group immune (Genetic Association Database))
F5 (puerperal disorders; sinus thrombosis, intracranial; disease cluster belonging to disease group unknown (Genetic Association Database))
KCNE1, KCNE2, KCNH2, KCNQ1, SCN5A, SNTA1 (long qt syndrome; sudden infant death; disease cluster belonging to disease group cardiovascular (Genetic Association Database))
ABO, ARHGEF28, CSTPP1, LRP4, NME7, PROCR (fibrin fragment d; disease cluster belonging to disease group hematological (Genetic Association Database))
ERCC2, TNFSF13B, XRCC1 (lymphoma, b-cell)
JAK2 (thrombocytosis; A myeloma and blood platelet disease that is characterized by the presence of high platelet counts in the blood. (Human Disease Ontology, DOID_2228))
HTR1A, HTR2A, HTR5A, SLC6A4, TPH1 (suicide ; mood disorders; disease cluster belonging to disease group psych (Genetic Association Database))
GNB3, HLA-C, KIR2DL2, KIR2DL3, KIR2DS4, MBL2 (hepatitis c; substance abuse, intravenous; disease cluster belonging to disease group infection (Genetic Association Database))
HTR2A, HTR2C, SLC6A4, TNF (puerperal disorders)
CYP2C19, FUT2, FUT3, IL1B, PGC, TRB (helicobacter pylori infection)
COMT, CYP17A1, CYP1A1, CYP1A2 (estrogen; disease cluster belonging to disease group unknown (Genetic Association Database))
TLR4 (boutonneuse fever; A spotted fever that has_material_basis_in Rickettsia conorii subsp conorii, which is transmitted_by dog tick (Rhipicephalus sanguineus). The infection has_symptom fever, has_symptom eschar (usually single), has_symptom regional adenopathy, has_symptom maculopapular rash on extremities. (Human Disease Ontology, DOID_14095))
COMT, DCDC2, DNAAF4, KIAA0319, PLA2G4B, PLCB2 (dyslexia)
CYP1A1, CYP1A2, CYP1B1, GSTM1, GSTM3, GSTT2 (mental development; disease cluster belonging to disease group psych (Genetic Association Database))
APEX1, ATM, SOD2, TGFB1, XRCC1, XRCC3 (radiotherapy response; disease cluster belonging to disease group unknown (Genetic Association Database))
WHRN, GJB2, GJB6, USH1C, USH1G, USH2A (usher syndromes)
CYP1A1, CYP1A2, CYP2D6, CYP2E1, CYP3A4 (liver cancer; liver disease; disease cluster belonging to disease group cancer (Genetic Association Database))
